# Apatinib

Organism: Homo sapiens
Source: DSigDB
Evidence: text mining of abstracts

Genes named with it (2):
- KDR (kinase insert domain receptor): PMID 20923544, 24292957, 24292957, 21602146, 23509226, 22503745
- CDT1 (chromatin licensing and DNA replication factor 1): PMID 22212563, 22212563, 22212563, 20876799, 20876799, 20876799
